# Azilsartan

Organism: Homo sapiens
Source: DSigDB
Evidence: text mining of abstracts

Genes named with it (3):
- ACE (angiotensin I converting enzyme): PMID 23819631, 22457601, 24599018, 23560616, 21983318, 24297485
- AGT (angiotensinogen): PMID 22399858, 24292382, 23012812, 21123673, 22457601, 22877322
- BEST1 (bestrophin 1): PMID 23727946, 22745562, 23012812, 22457601, 23429590, 23560616
